Organism: Homo sapiens
Source: Harmonizome dataset GO Biological Process Annotations 2015
Set type: biological process

Genes (108):
SNW1, WNT6, ABCA1, WNT5B, IGFBP2, SLC10A3, IGFBP7, TIE1, CLK2, BRINP3, PTK6, SLC6A4, PDGFA, LYN, HOXA2, PTCH1, GATA4, SETX, CYP26B1, WNT5A, ADNP2, SFTPC, ADD1, APOE, RXRA,
WNT2, OVCA2, TRIML2, RARA, OXT, TBX1, RBP4, NDUFA13, CDKN2D, NTRK3, STRA8, NCOA1, HOXA1, SOX2, ALDH1A2, IREB2, WNT7B, SOX9, FZD7, WNT8B, BRINP2, GDAP2, CYP17A1, CTSH, CYP26A1,
PTK7, MICB, SCAMP3, KMT2E, WNT8A, CCL2, CD38, OGT, KLF4, KRT13, PPARG, LTK, TESC, TWF2, ZNF35, WNT9A, TMEM161A, ASXL1, COL1A1, ASCL1, PAX2, AQP1, WNT3, BMP6, TRIM16,
RET, WNT11, IGF2R, HSD17B2, NANOG, TNC, HTRA2, FZD4, WNT10B, AQP3, ABL2, RARG, SREBF1, WNT9B, DKK1, FZD10, DUSP1, OSR1, EPHA3, ACER2, LEP, PHC1, PTGES, BRINP1, PTK2B,
RXRB, MEST, SERPINF1, WNT3A, GDAP1, RXRG, PDGFRB, DNAAF2

Set: response to retinoic acid
Any process that results in a change in state or activity of a cell or an organism (in terms of movement, secretion, enzyme production, gene expression, etc.) as a result of a retinoic acid stimulus. (Gene Ontology, GO_0032526)
Link: http://amigo.geneontology.org/amigo/term/GO:0032526
